Organism: Caenorhabditis elegans
Source: TFLink, small- and large-scale evidence

Targets (5):
clec-126, gcy-33, spcs-3, sre-23, wrt-3

Transcription factor: sem-2 (Transcription factor sem-2)
